Disease: hereditary spastic paraplegia 8
Species: Danio rerio
Database: Alliance of Genome Resources disease annotations
Description: A hereditary spastic paraplegia that has material basis in mutation in the KIAA0196 gene on chromosome 8q24.
Identifier: DOID:0110823
Synonyms: autosomal dominant spastic paraplegia 8; autosomal dominant spastic paraplegia type 8; spastic paraplegia 8; spastic paraplegia type 8; SPG 8; SPG8
Parent terms: is a autosomal dominant disease; is a hereditary spastic paraplegia
Evidence codes: IEA electronic annotation

Associated genes (1):
- washc5 (WASH complex subunit 5): implicated via orthology, IEA based on WASHC5 (Hsa), Washc5 (Mmu)
